# Organic cation transport protein

Organism: Homo sapiens
Source: Harmonizome dataset InterPro Predicted Protein Domain Annotations
Set type: protein domain
Association: protein-protein domain associations by sequence similarity to domain signatures
Measurement: association by computational motif search

Genes (9):
- SLC22A1 (solute carrier family 22 member 1)
- SLC22A2 (solute carrier family 22 member 2)
- SLC22A3 (solute carrier family 22 member 3)
- SLC22A4 (solute carrier family 22 member 4)
- SLC22A5 (solute carrier family 22 member 5)
- SLC22A6 (solute carrier family 22 member 6)
- SLC22A7 (solute carrier family 22 member 7)
- SLC22A8 (solute carrier family 22 member 8)
- SVOP (SV2 related protein)

Link: https://www.ebi.ac.uk/interpro/entry/IPR004749
